Organism: Homo sapiens
Source: miEAA, GO Annotations indirect mature

microRNAs (53):
- hsa-miR-1207-5p
- hsa-miR-1247-3p
- hsa-miR-1262
- hsa-miR-129-5p
- hsa-miR-143-3p
- hsa-miR-1909-3p
- hsa-miR-25-3p
- hsa-miR-25-5p
- hsa-miR-26b-5p
- hsa-miR-32-5p
- hsa-miR-34b-3p
- hsa-miR-363-3p
- hsa-miR-3664-3p
- hsa-miR-367-3p
- hsa-miR-3672
- hsa-miR-3929
- hsa-miR-4478
- hsa-miR-4701-3p
- hsa-miR-4708-5p
- hsa-miR-4763-3p
- hsa-miR-4770
- hsa-miR-4793-3p
- hsa-miR-485-5p
- hsa-miR-500a-3p
- hsa-miR-508-5p
- hsa-miR-510-5p
- hsa-miR-512-5p
- hsa-miR-5186
- hsa-miR-542-3p
- hsa-miR-558
- hsa-miR-6088
- hsa-miR-6512-3p
- hsa-miR-658
- hsa-miR-661
- hsa-miR-6720-5p
- hsa-miR-6722-3p
- hsa-miR-6736-5p
- hsa-miR-6742-3p
- hsa-miR-6776-5p
- hsa-miR-6783-5p
- hsa-miR-6808-5p
- hsa-miR-6849-3p
- hsa-miR-6864-3p
- hsa-miR-6884-5p
- hsa-miR-6893-5p
- hsa-miR-766-3p
- hsa-miR-767-5p
- hsa-miR-7703
- hsa-miR-8055
- hsa-miR-873-3p
- hsa-miR-92a-3p
- hsa-miR-92b-3p
- hsa-miR-940

microRNA set: rRNA (uridine-C5-)-methyltransferase activity (GO:0070041)
